microRNA: hsa-miR-424-5p (part 1 of 3)
Species: Homo sapiens
Database: DIANA-TarBase v9

Targets supported by CLASH, Chimeric fragments, HITS-CLIP, PAR-CLIP (1):
PNISR

Targets supported by CLASH, HITS-CLIP, PAR-CLIP (1):
LAMTOR4

Targets supported by Chimeric fragments (4):
C3orf38, TMUB2, GINS1, TMEM200C

Targets supported by Chimeric fragments, HITS-CLIP (7):
CCDC97, CDON, CISD1, ERCC6, FOXN3, SLC16A9, SMG7

Targets supported by Chimeric fragments, HITS-CLIP, Luciferase Reporter Assay, PAR-CLIP, qCLASH (3):
VEGFA, FGF2, WEE1

Targets supported by Chimeric fragments, HITS-CLIP, PAR-CLIP (23):
CDK17 CTSL DHX33 DNASE1L1 DYRK1A ELK4 FAM171B FBXW7 KLHL15 LAPTM4A METAP2 NOB1 NRP2 RPS14 SGMS2 SHOC2 SLC16A1 SLC71A1 TMEM167A TTL USP42 ZFP91 ZNF367

Targets supported by Chimeric fragments, HITS-CLIP, PAR-CLIP, qCLASH (11):
- ABL2 (ABL proto-oncogene 2, non-receptor tyrosine kinase)
- GNAS (GNAS complex locus)
- NAA25 (N-alpha-acetyltransferase 25, NatB auxiliary subunit)
- NAPG (NSF attachment protein gamma)
- NARF (nuclear prelamin A recognition factor)
- NUFIP2 (nuclear FMR1 interacting protein 2)
- SLC4A7 (solute carrier family 4 member 7)
- SPRED1 (sprouty related EVH1 domain containing 1)
- UBN2 (ubinuclein 2)
- UHMK1 (U2AF homology motif kinase 1)
- ZNF622 (zinc finger protein 622)

Targets supported by Chimeric fragments, HITS-CLIP, qCLASH (1):
TBC1D9

Targets supported by Chimeric fragments, PAR-CLIP (4):
ABCF3, ADAM15, RNF187, CDK1

Targets supported by HITS-CLIP (5552):
A2M, A4GALT, AAAS, AATF, ABCA1, ABCA12, ABCA5, ABCA8, ABCA9, ABCB1, ABCB6, ABCB7, ABCB9, ABCC4, ABCC8, ABCD3, ABCD4, ABCF2-H2BK1, ABCG1, ABCG2, ABCG4, ABHD10, ABHD13, ABHD14A, ABHD14A-ACY1,
ABHD16A, ABHD18, ABHD2, ABHD4, ABHD5, ABHD6, ABHD8, ABI1, ABLIM1, ABLIM2, ABLIM3, ABRACL, ABRAXAS1, ABTB1, ABTB2, ABTB3, AC005726.1, AC025283.2, AC132217.2, ACAA2, ACACB, ACADVL, ACAP2, ACAP3, ACAT2,
ACBD3, ACBD5, ACBD6, ACD, ACE, ACER3, ACHE, ACO1, ACO2, ACOT13, ACOT7, ACP1, ACP6, ACRBP, ACSBG1, ACSL5, ACSL6, ACSM3, ACTL6B, ACTN2, ACTR10, ACTR3, ACTR8, ACTRT3, ACVR1C,
ACVRL1, ACY1, ACYP2, ADA2, ADAM17, ADAM22, ADAM32, ADAM33, ADAMTS1, ADAMTS12, ADAMTS15, ADAMTS16, ADAMTS19, ADAMTS4, ADAMTS9, ADAMTSL3, ADAMTSL5, ADARB1, ADAT1, ADCK1, ADCY2, ADCY3, ADCY4, ADCY8, ADCY9,
ADCYAP1, ADCYAP1R1, ADD2, ADD3, ADGRA1, ADGRA2, ADGRA3, ADGRB2, ADGRB3, ADGRD1, ADGRF1, ADGRF5, ADGRL2, ADGRL3, ADGRV1, ADH1B, ADI1, ADIPOR2, ADISSP, ADK, ADM, ADO, ADPGK, ADRA2A, ADRB2,
ADSL, ADSS2, AEBP1, AFAP1, AFDN, AFF1, AFF3, AFG2A, AFG2B, AFP, AGA, AGAP2, AGAP3, AGAP5, AGBL5, AGFG2, AGGF1, AGK, AGPAT2, AGPAT4, AGPS, AGT, AHCTF1, AHCY, AHCYL2,
AHI1, AHRR, AHSG, AIF1L, AIG1, AIMP2, AK1, AK3, AK5, AK6, AK7, AKAP1, AKAP6, AKIRIN1, AKNA, AKR1B1, AKT1, AKT1S1, AKT2, AKTIP, AL590560.2, ALAD, ALB, ALDH16A1, ALDH18A1,
ALDH1B1, ALDH1L2, ALDH4A1, ALDH7A1, ALDOA, ALDOB, ALDOC, ALG10, ALG12, ALG13, ALG6, ALG8, ALG9, ALMS1, ALPK3, ALS2, ALS2CL, ALX4, ALYREF, AMACR, AMBP, AMBRA1, AMD1, AMDHD1, AMER2,
AMFR, AMH, AMIGO2, AMN1, AMOT, AMPH, AMY2B, AMZ2, ANAPC16, ANAPC4, ANAPC7, ANGEL1, ANGEL2, ANGPT1, ANGPT2, ANGPTL2, ANGPTL4, ANK1, ANK2, ANK3, ANKH, ANKHD1, ANKMY2, ANKRA2, ANKRD1,
ANKRD10, ANKRD13A, ANKRD13D, ANKRD27, ANKRD29, ANKRD34A, ANKRD36, ANKRD36C, ANKRD39, ANKRD42, ANKRD44, ANKRD49, ANKRD63, ANKRD65, ANKRD9, ANKS1A, ANKS1B, ANKS3, ANKZF1, ANO6, ANP32B, ANTXR2, ANXA1, ANXA2, ANXA5,
ANXA6, ANXA7, AOPEP, AOX1, AP1AR, AP1G1, AP1G2, AP1S1, AP1S2, AP2A2, AP3M1, AP3S1, AP4B1, AP4E1, AP5M1, AP5S1, AP5Z1, APAF1, APBA1, APBA2, APBB1, APBB2, APBB3, APC2, APEX1,
APEX2, API5, APLNR, APLP1, APMAP, APOA1, APOB, APOD, APOL2, APOLD1, APPBP2, APPL1, APTX, AQP1, AQP4, AR, ARAP3, ARB2A, ARF1, ARF3, ARF4, ARGLU1, ARHGAP1, ARHGAP11A-SCG5, ARHGAP11B,
ARHGAP17, ARHGAP18, ARHGAP19, ARHGAP20, ARHGAP21, ARHGAP26, ARHGAP29, ARHGAP33, ARHGAP42, ARHGAP5, ARHGAP8, ARHGAP9, ARHGDIG, ARHGEF1, ARHGEF15, ARHGEF17, ARHGEF19, ARHGEF25, ARHGEF37, ARHGEF40, ARHGEF6, ARHGEF9, ARID2, ARID4A, ARIH2,
ARK2C, ARL13B, ARL4A, ARL4D, ARL5A, ARL5B, ARL6IP5, ARMC8, ARMC9, ARMCX1, ARMCX3, ARMCX4, ARMCX5-GPRASP2, ARMCX6, ARPC1A, ARPC1B, ARPC4, ARPC5, ARPIN, ARPIN-AP3S2, ARPP19, ARPP21, ARRDC2, ARRDC3, ARSA,
ARSD, ART1, ART3, ARVCF, ASAH1, ASAP1, ASAP2, ASAP3, ASB1, ASB2, ASB5, ASB6, ASCC1, ASCC2, ASDURF, ASH2L, ASIC1, ASPA, ASPDH, ASPNAT, ASTN1, ASXL2, ATAD1, ATAT1, ATF1,
ATF5, ATF6B, ATG2B, ATG7, ATL1, ATM, ATMIN, ATOSB, ATP10D, ATP11A, ATP11B, ATP13A2, ATP1A3, ATP1B3, ATP2A3, ATP2B1, ATP2B2, ATP2B3, ATP2B4, ATP2C2, ATP5F1B, ATP5F1E, ATP5MC1, ATP5MF-PTCD1, ATP5MGL,
ATP5PB, ATP5PO, ATP6V0A1, ATP6V0C, ATP6V1C1, ATP6V1G1, ATP6V1G2-DDX39B, ATP7A, ATP7B, ATP8A1, ATP8B4, ATP9A, ATPAF1, ATRAID, ATRIP, ATRN, ATRNL1, ATXN10, ATXN7, ATXN7L1, AUH, AURKB, AURKC, AZI2, AZIN2,
B3GALNT1, B3GALNT2, B3GALT1, B3GALT2, B3GALT5, B3GAT1, B3GAT2, B3GNT7, B3GNT8, B4GALNT1, B4GALNT3, B4GALNT4, B4GALT4, B4GALT7, B9D2, BACE1, BACH1, BACH2, BAG1, BAG5, BAHCC1, BAHD1, BAIAP2, BAIAP3, BAMBI,
BAP1, BARD1, BAZ1A, BAZ2B, BBC3, BBS1, BBS2, BBS4, BCAN, BCAR1, BCAS1, BCAS2, BCAS4, BCL11B, BCL2L13, BCL2L2, BCL2L2-PABPN1, BCL6, BCLAF1, BCO1, BDKRB2, BDP1, BEGAIN, BEND3, BEND4,
BEX2, BGN, BHLHE40, BHLHE41, BHMT2, BICRA, BICRAL, BID, BIN1, BIRC2, BIRC3, BIVM-ERCC5, BLM, BLMH, BLOC1S2, BLOC1S4, BLOC1S5, BLOC1S5-TXNDC5, BLTP1, BLTP3B, BMAL2, BMF, BMP2, BMP2K, BMP7,
BMP8A, BMPER, BMPR2, BOC, BOD1L1, BOP1, BORA, BORCS5, BORCS6, BORCS7, BORCS8-MEF2B, BPHL, BPIFB2, BPNT2, BRAP, BRCA1, BRD10, BRD3, BRF2, BRI3BP, BRINP3, BRIP1, BRIX1, BRK1, BROX,
BRPF1, BRWD1, BRWD3, BSN, BTAF1, BTBD1, BTBD10, BTBD7, BTD, BTG1, BTG3, BTN2A1, BTN3A2, BUB1, BUD13, BUD31, BYSL, BZW2, C11orf24, C11orf87, C14orf132, C14orf180, C15orf61, C16orf46, C17orf113,
C18orf32, C19orf12, C19orf25, C19orf47, C1orf198, C1orf56, C1orf74, C1QC, C1QL3, C1QL4, C1QTNF5, C1S, C2CD3, C2CD4C, C3orf52, C3orf70, C3orf80, C5, C5orf15, C5orf22, C5orf24, C6, C6orf120, C6orf132, C6orf136,
C6orf62, C6orf89, C7orf25, C8orf44-SGK3, C9orf40, CA9, CABIN1, CABLES1, CABLES2, CABP1, CABYR, CACHD1, CACNA1B, CACNA1C, CACNA1H, CACNA2D1, CACNA2D2, CACNA2D3, CACNB1, CACNB4, CACNG4, CACNG8, CACYBP, CADM2, CADM3,
CADM4, CALB2, CALD1, CALY, CAMK1D, CAMK2A, CAMK2D, CAMK2N1, CAMK4, CAMKMT, CAMKV, CAMSAP2, CAMSAP3, CAMTA1, CAND2, CAP2, CAPN12, CAPN15, CAPN5, CAPNS1, CAPRIN2, CAPZB, CARD19, CARMIL3, CARNS1,
CASD1, CASK, CASKIN1, CASP7, CASP8, CASTOR2, CASZ1, CAVIN2, CBFA2T2, CBFA2T3, CBLB, CBLC, CBR3, CBR4, CBX3, CC2D2A, CCDC117, CCDC12, CCDC134, CCDC137, CCDC144A, CCDC148, CCDC159, CCDC167, CCDC171,
CCDC177, CCDC181, CCDC184, CCDC22, CCDC25, CCDC28A, CCDC34, CCDC61, CCDC68, CCDC71, CCDC80, CCDC85A, CCDC88A, CCDC92, CCDC92B, CCDC93, CCHCR1, CCKBR, CCL2, CCL26, CCL7, CCL8, CCN3, CCNA2, CCNB1IP1,
CCNB2, CCNC, CCNI, CCNY, CCNYL1, CCP110, CCSER1, CCSER2, CCT2, CCT5, CCT6A, CD109, CD14, CD163, CD24, CD37, CD40, CD44, CD63, CD81, CD82, CD83, CD84, CD9, CD93,
CDC14B, CDC20, CDC42BPA, CDC42EP2, CDC42EP3, CDC42SE1, CDC45, CDC50A, CDC6, CDC73, CDCA2, CDH1, CDH10, CDH11, CDH13, CDH19, CDH2, CDH4, CDH8, CDHR1, CDIN1, CDK11A, CDK11B, CDK13, CDK14,
CDK16, CDK20, CDK5RAP2, CDK5RAP3, CDKL2, CDKL3, CDKN2D, CDKN3, CDS1, CDSN, CDYL, CDYL2, CEACAM6, CEBPB, CEBPG, CEBPZ, CECR2, CELA3A, CELF3, CELSR1, CELSR3, CEMIP, CENATAC, CENPB, CENPF,
CENPK, CENPN, CENPO, CENPU, CENPW, CEP112, CEP120, CEP131, CEP135, CEP170, CEP20, CEP250, CEP295, CEP350, CEP41, CEP57, CEP68, CEP76, CEP78, CEP85L, CEP89, CEP97, CEPT1, CERS1, CERS4,
CERS6, CES1, CES4A, CFAP157, CFAP20, CFAP410, CFAP47, CFAP68, CFL2, CGN, CGNL1, CGREF1, CHADL, CHCHD2, CHCHD6, CHCHD7, CHD1L, CHD6, CHDH, CHGB, CHIC2, CHKA, CHL1, CHLSN, CHMP1B,
CHMP2B, CHMP4B, CHMP4C, CHN1, CHORDC1, CHRAC1, CHRM1, CHRM2, CHRM3, CHRM5, CHRNA5, CHRNB2, CHST1, CHST10, CHST11, CHST12, CHST2, CHST3, CHSY3, CHTF18, CHTOP, CHURC1-FNTB, CIAO1, CIAO3, CIAPIN1,
CIB1, CIBAR1, CILK1, CINP, CIPC, CISD2, CISH, CIZ1, CKAP2L, CKMT1A, CKMT2, CLASP2, CLASRP, CLCN2, CLCN4, CLDN1, CLDN5, CLEC14A, CLEC16A, CLEC2D, CLIC1, CLIC4, CLIP2, CLIP3, CLIP4,
CLK1, CLK3, CLMN, CLMP, CLN5, CLN8, CLOCK, CLP1, CLPB, CLPTM1, CLPX, CLSTN2, CLTCL1, CLVS2, CMTM6, CMTR1, CMTR2, CMYA5, CNDP1, CNDP2, CNKSR2, CNN2, CNOT10, CNOT2, CNOT3,
CNOT7, CNOT9, CNR1, CNRIP1, CNTF, CNTFR, CNTN1, CNTN2, CNTN3, CNTN5, CNTN6, CNTNAP2, CNTNAP4, CNTNAP5, COA5, COBL, COBLL1, COCH, COG2, COG3, COG4, COG7, COIL, COL12A1, COL15A1,
COL16A1, COL17A1, COL18A1, COL1A1, COL20A1, COL24A1, COL25A1, COL27A1, COL2A1, COL4A2, COL4A4, COL4A5, COL5A1, COL5A2, COL6A2, COL6A3, COL8A1, COL8A2, COLGALT2, COMMD7, COPG2, COPRS, COPS2, COPS3, COPS6,
COPS8, COQ10B, COQ4, COQ5, COQ6, COQ8A, CORIN, CORO1A, CORO1B, CORO2B, COX15, COX17, COX18, COX6A1, COX7A2, COX8A, CPA1, CPA2, CPAP, CPB1, CPE, CPEB1, CPLANE1, CPLX2, CPN2,
CPNE2, CPNE3, CPNE6, CPNE7, CPQ, CPSF1, CPSF2, CPSF3, CPT1B, CPTP, CR1, CRACDL, CRB2, CRBN, CREB1, CREB3L1, CREB3L4, CREBL2, CREG2, CRELD1, CRELD2, CREM, CRHR1, CRISPLD2, CRLS1,
CRNKL1, CRTC1, CRTC2, CRTC3, CRY1, CRYL1, CRYZ, CRYZL1, CSF1R, CSF3, CSGALNACT1, CSGALNACT2, CSMD2, CSMD3, CSNK1G1, CSNK1G2, CSNK2A1, CSPG4, CSPG5, CSRNP1, CSRNP2, CSRNP3, CSRP1, CSRP3, CST3,
CST6, CSTA, CSTB, CSTF2, CTBP2, CTBS, CTDNEP1, CTDP1, CTDSP2, CTDSPL2, CTHRC1, CTIF, CTNNA1, CTNNA2, CTNNA3, CTNNAL1, CTNNBIP1, CTNND2, CTR9, CTRC, CTSD, CTSO, CTSS, CTTN, CTTNBP2NL,
CTU2, CUL1, CUL3, CUL5, CUL7, CUX2, CWF19L2, CX3CL1, CXADR, CXCL14, CXCL16, CXXC1, CXXC4, CXXC5, CYB561A3, CYB5D1, CYB5R1, CYBA, CYBRD1, CYFIP1, CYFIP2, CYLD, CYP24A1, CYP2J2, CYP2R1,
CYP2S1, CYP2U1, CYP46A1, CYP4F12, CYP4V2, CYTH3, CYTL1, CZIB, D2HGDH, DAAM1, DAAM2, DACH1, DAGLB, DALRD3, DAPK1, DAPK3, DARS1, DAZAP2, DBI, DBN1, DBNDD2, DBP, DBR1, DCAF11, DCAF16,
DCAF17, DCAF4, DCAF5, DCAF6, DCBLD1, DCC, DCHS1, DCK, DCLRE1A, DCN, DCP1A, DCP1B, DCUN1D2, DCUN1D3, DCUN1D4, DDA1, DDAH2, DDHD1, DDN, DDR2, DDX1, DDX10, DDX11, DDX17, DDX18,
DDX19A, DDX19B, DDX20, DDX21, DDX31, DDX39B, DDX42, DDX46, DDX49, DDX50, DDX56, DDX59, DDX6, DDX60, DDX60L, DEAF1, DEF8, DELE1, DENND10, DENND4A, DENND4C, DENND5A, DENND6A, DENND6B, DENR,
DEPDC1, DEPDC5, DEPTOR, DERPC, DES, DESI2, DET1, DEXI, DFFB, DGAT1, DGCR6, DGCR8, DGKB, DGKE, DGKG, DGKI, DGLUCY, DHCR7, DHODH, DHRS13, DHRS2, DHRS4, DHRS4L2, DHRS7B, DHRSX,
DHTKD1, DHX16, DHX29, DHX30, DHX34, DHX35, DHX38, DHX57, DIAPH2, DIO2, DIP2A, DIP2B, DIP2C, DIPK1B, DIRAS1, DIRAS3, DIS3L, DIS3L2, DISP1, DISP2, DISP3, DIXDC1, DKK3, DLC1, DLG1,
DLG2, DLG3, DLGAP1, DLGAP4, DLK1, DLK2, DLL4, DLST, DLX1, DMAC2L, DMAP1, DMD, DMRT2, DMWD, DMXL1, DMXL2, DNA2, DNAAF19, DNAAF5, DNAAF9, DNAH1, DNAH6, DNAI4, DNAJA4, DNAJB1,
DNAJB9, DNAJC12, DNAJC13, DNAJC14, DNAJC15, DNAJC17, DNAJC18, DNAJC2, DNAJC24, DNAJC27, DNAJC28, DNAJC3, DNAJC30, DNAJC5B, DNAJC6, DNAJC7, DNAJC8, DNHD1, DNLZ, DNM1, DNM3, DNMBP, DNMT3A, DNMT3B, DNPEP,
DNTTIP2, DOCK1, DOCK3, DOCK4, DOCK7, DOCK9, DOK3, DOK5, DOK6, DOLK, DOP1A, DOP1B, DPEP3, DPF3, DPH1, DPH2, DPM2, DPP10, DPP4, DPY19L1, DPY19L3, DPYD, DPYSL2, DPYSL3, DRC11,
DRC4, DRD1, DRP2, DSC2, DSCAM, DSCAML1, DSG1, DSG2, DSN1, DSTYK, DTD1, DTD2, DTNA, DTWD1, DTX3, DTX3L, DTX4, DUOX1, DUOX2, DUS2, DUSP1, DUSP11, DUSP15, DUSP16, DUSP18,
DUSP2, DUSP3, DUSP5, DUSP6, DUSP8, DXO, DYNC1I1, DYNC1I2, DYNC1LI1, DYNC2H1, DYNC2I1, DYNC2I2, DZANK1, DZIP1, DZIP3, E2F2, E2F8, EAF1, EAPP, EARS2, EBF4, EBPL, ECD, ECEL1, ECHDC1,
ECHS1, ECI2, ECM1, ECT2, EDA, EDC3, EDEM1, EDEM2, EDF1, EDN1, EDNRA, EDNRB, EEA1, EED, EEF1A2, EEF1AKMT2, EEF1AKMT3, EEIG2, EFEMP1, EFHD2, EFL1, EFNA3, EFNA4, EFNA4-EFNA3, EFNA5,
EFNB3, EFR3B, EGFL6, EGFL7, EGLN1, EGLN2, EGR1, EGR3, EGR4, EHBP1, EHBP1L1, EHD3, EHD4, EHF, EHMT1, EHMT2, EI24, EID1, EIF1AD, EIF2AK3, EIF2B2, EIF2B3, EIF2S1, EIF2S3, EIF2S3B,
EIF3C, EIF3CL, EIF3G, EIF3L, EIF4A1, EIF4A2, EIF4E3, EIF4EBP2, EIF4G3, EIF5AL1, EIPR1, ELAPOR1, ELAPOR2, ELAVL1, ELAVL2, ELAVL3, ELF4, ELFN2, ELK1, ELMO1, ELMO3, ELMOD1, ELOVL6, ELOVL7, ELP1,
ELP2, ELP3, ELP5, EMC6, EME1, EME2, EMILIN2, EML2, EML5, EML6, EMP1, EMSY, ENDOD1, ENG, ENO1, ENO2, ENOPH1, ENOX1, ENOX2, ENPP1, ENPP2, ENPP5, ENSG00000111780, ENSG00000124593, ENSG00000125695,
ENSG00000131152, ENSG00000173867, ENSG00000197991, ENSG00000198211, ENSG00000203546, ENSG00000241489, ENSG00000248235, ENSG00000248751, ENSG00000249209, ENSG00000249967, ENSG00000250264, ENSG00000250349, ENSG00000250424, ENSG00000250644, ENSG00000251357, ENSG00000254553, ENSG00000254673, ENSG00000255330, ENSG00000255339, ENSG00000255439, ENSG00000255508, ENSG00000255663, ENSG00000255835, ENSG00000256206, ENSG00000256349,
ENSG00000256500, ENSG00000256566, ENSG00000256646, ENSG00000256861, ENSG00000257390, ENSG00000257411, ENSG00000258064, ENSG00000258529, ENSG00000258539, ENSG00000258653, ENSG00000258677, ENSG00000258728, ENSG00000258790, ENSG00000259132, ENSG00000259164, ENSG00000259171, ENSG00000259371, ENSG00000259522, ENSG00000259529, ENSG00000260170, ENSG00000260342, ENSG00000260537, ENSG00000260729, ENSG00000261147, ENSG00000261582,
ENSG00000261832, ENSG00000261915, ENSG00000262526, ENSG00000263620, ENSG00000264058, ENSG00000264324, ENSG00000266086, ENSG00000266302, ENSG00000266997, ENSG00000267001, ENSG00000267120, ENSG00000267228, ENSG00000267261, ENSG00000267303, ENSG00000268173, ENSG00000268361, ENSG00000268400, ENSG00000268790, ENSG00000269242, ENSG00000269403, ENSG00000269547, ENSG00000269711, ENSG00000270149, ENSG00000271741, ENSG00000272410,
ENSG00000272822, ENSG00000272916, ENSG00000273025, ENSG00000273088, ENSG00000273217, ENSG00000273259, ENSG00000273734, ENSG00000274944, ENSG00000276418, ENSG00000277971, ENSG00000281593, ENSG00000282034, ENSG00000283189, ENSG00000283208, ENSG00000283228, ENSG00000283321, ENSG00000283563, ENSG00000283761, ENSG00000283765, ENSG00000283782, ENSG00000284057, ENSG00000284341, ENSG00000284431, ENSG00000284461, ENSG00000284626,
ENSG00000284773, ENSG00000284776, ENSG00000284820, ENSG00000284946, ENSG00000284952, ENSG00000284969, ENSG00000284989, ENSG00000285000, ENSG00000285064, ENSG00000285130, ENSG00000285218, ENSG00000285245, ENSG00000285283, ENSG00000285304, ENSG00000285505, ENSG00000285542, ENSG00000285589, ENSG00000285641, ENSG00000285779, ENSG00000285791, ENSG00000285816, ENSG00000285827, ENSG00000285897, ENSG00000285901, ENSG00000285932,
ENSG00000285953, ENSG00000285982, ENSG00000285991, ENSG00000286001, ENSG00000286165, ENSG00000286192, ENSG00000286235, ENSG00000287694, ENSG00000287725, ENSG00000287856, ENSG00000288258, ENSG00000288520, ENSG00000288550, ENSG00000288564, ENSG00000288591, ENSG00000288636, ENSG00000288637, ENSG00000288640, ENSG00000288674, ENSG00000288683, ENSG00000288698, ENSG00000288699, ENSG00000288710, ENSG00000288721, ENSG00000288894,
ENSG00000289027, ENSG00000289503, ENSG00000289517, ENSG00000289690, ENSG00000289692, ENSG00000289694, ENSG00000289700, ENSG00000289701, ENSG00000289720, ENSG00000289747, ENSG00000289791, ENSG00000290146, ENSG00000290230, ENSG00000290263, ENSG00000290315, ENTPD6, ENTREP1, ENTREP2, EPAS1, EPB41L1, EPB41L2, EPB41L3, EPB41L4A, EPB41L4B, EPC2,
EPHA10, EPHA3, EPHA4, EPHA5, EPHA6, EPHB1, EPHB2, EPHB6, EPHX4, EPM2AIP1, EPN1, EPN2, EPN3, EPOR, EPPK1, EPS15, EPS8, ERAL1, ERBB2, ERBB3, ERBB4, ERBIN, ERC2, ERCC1, ERCC3,
ERCC4, ERCC5, ERCC6L, ERCC8, ERGIC2, ERICH3, ERLIN1, ERMARD, ERMN, ERN1, ERO1A, ERO1B, ERP44, ERRFI1, ERV3-1, ESAM, ESCO1, ESPN, ESR1, ESRRG, ETF1, ETFA, ETFB, ETFBKMT, ETNK2,
ETS1, ETS2, ETV1, ETV5, EVC, EVI5, EVL, EVX1, EXOC1, EXOC2, EXOC6, EXOC6B, EXOSC10, EXOSC2, EXOSC4, EXOSC6, EXOSC9, EZH2, F13A1, F2RL1, F2RL3, F5, F8, F8A1, F8A3,
FA2H, FAABTP, FAAP24, FAF1, FAH, FAHD1, FAHD2B, FAIM, FAIM2, FAM107A, FAM107B, FAM111A, FAM114A1, FAM114A2, FAM120B, FAM13B, FAM149B1, FAM162A, FAM169A, FAM171A1, FAM174A, FAM181A, FAM187A, FAM193A, FAM193B,
FAM20A, FAM20B, FAM20C, FAM219B, FAM221A, FAM222B, FAM229B, FAM234A, FAM234B, FAM237A, FAM241A, FAM241B, FAM3A, FAM43A, FAM53B, FAM8A1, FANCB, FANCD2, FANCE, FANCF, FANCI, FANCL, FANK1, FARSB, FASTKD1,
FASTKD4, FAT1, FAT3, FAT4, FBLL1, FBLN1, FBLN2, FBN3, FBXL15, FBXL16, FBXL17, FBXL4, FBXL5, FBXO10, FBXO16, FBXO17, FBXO2, FBXO22, FBXO25, FBXO27, FBXO28, FBXO30, FBXO31, FBXO32, FBXO36,
FBXO38, FBXO40, FBXO41, FBXO44, FBXO6, FBXO8, FBXW11, FBXW9, FCGBP, FCHO1, FCHO2, FCHSD2, FDXACB1, FDXR, FEM1C, FEN1, FER, FER1L6, FERMT1, FERRY3, FES, FEZ1, FGD4, FGD6, FGF13,
FGF20, FGF7, FGFR2, FGFR3, FGFR4, FGG, FGGY, FGL1, FH, FHDC1, FHIP1B, FHL1, FHL2, FHOD3, FIBP, FIG4, FIGNL1, FILIP1, FITM1, FIZ1, FKBP1B, FKBP2, FKBP4, FKBP5, FKBP8,
FKBP9, FKTN, FLAD1, FLII, FLOT1, FLRT2, FLRT3, FLT1, FLT4, FLYWCH1, FMN1, FMN2, FMNL2, FMNL3, FMR1, FN3K, FN3KRP, FNTB, FOCAD, FOLH1, FOLR1, FOLR2, FOS, FOXA1, FOXA2,
FOXC1, FOXD2, FOXG1, FOXJ2, FOXJ3, FOXN2, FOXO1, FOXO3, FOXO4, FOXP1, FOXP2, FOXP4, FOXQ1, FOXRED2, FREM2, FRMD3, FRMD8, FRMPD3, FRRS1L, FRY, FSD1, FSD1L, FSTL3, FSTL4, FTO,
FTSJ1, FUBP1, FUBP3, FUCA1, FUT4, FUT8, FUT9, FUZ, FXN, FXYD7, FYB1, FYN, FZD4, FZD5, FZD7, FZR1, G0S2, G2E3, GAA, GAB1, GABARAP, GABBR1, GABBR2, GABPB1, GABPB2,
GABRA1, GABRA2, GABRA3, GABRA4, GABRB2, GABRB3, GABRG1, GABRG2, GABRG3, GAD1, GAD2, GADD45G, GADD45GIP1, GAK, GALNT1, GALNT11, GALNT14, GALNT15, GALNT16, GALNT17, GALNT18, GALNT4, GALNT9, GALR1, GALR3,
GANC, GAP43, GAREM1, GARNL3, GARRE1, GART, GAS1, GAS7, GASK1B, GATA4, GATAD2A, GATB, GBP4, GC, GCLM, GCOM1, GDA, GDAP1, GDF1, GDF15, GDF5, GDPD1, GDPD2, GDPGP1, GEMIN2,
GEMIN5, GEMIN7, GEMIN8, GET1, GET1-SH3BGR, GET3, GFM1, GFOD1, GFRA2, GGA1, GGA2, GGNBP2, GGPS1, GHDC, GHR, GIGYF2, GINM1, GINS4, GIT2, GJA1, GJA3, GJA5, GJB1, GJC2, GLB1,
GLE1, GLG1, GLI3, GLIS1, GLIS2, GLMP, GLS, GLS2, GLUD1, GLUD2, GLUL, GMEB2, GMPPA, GMPR2, GNA13, GNA14, GNA15, GNAI1, GNAO1, GNAQ, GNE, GNL1, GNL2, GNPAT, GNPNAT1,
GNPTAB, GOLGA5, GOLGA6L9, GOLGB1, GOLPH3, GORAB, GP1BB, GPAT2, GPAT3, GPATCH1, GPATCH11, GPATCH2L, GPATCH3, GPATCH4, GPBP1, GPC2, GPC4, GPC5, GPC6, GPCPD1, GPD1, GPD1L, GPHN, GPHRA, GPHRB,
GPKOW, GPM6A, GPM6B, GPN2, GPNMB, GPR12, GPR135, GPR137, GPR137B, GPR137C, GPR139, GPR146, GPR153, GPR155, GPR157, GPR158, GPR160, GPR22, GPR25, GPR26, GPR3, GPR34, GPR35, GPR37, GPR6,
GPR85, GPR88, GPRASP3, GPRC5B, GPRC5C, GPRIN1, GPRIN3, GPS1, GPSM2, GPSM3, GPX4, GPX7, GRAMD1A, GRAMD1B, GRAMD2A, GRAMD2B, GRB10, GRB7, GREB1, GRHL1, GRHL2, GRHPR, GRIA1, GRIA2, GRIA4,
GRIK3, GRIN1, GRIN2A, GRIN2B, GRIN2C, GRIN2D, GRIN3A, GRK4, GRM4, GRM5, GRM7, GRM8, GRSF1, GRTP1, GSDME, GSG1L, GSKIP, GSN, GSS, GSTM3, GSTO2, GTF2B, GTF2E1, GTF2F1, GTF2F2,
GTF2H2C, GTF2H3, GTF2H4, GTF2I, GTF3C3, GTF3C4, GTPBP10, GTPBP4, GUCY1A1, GUCY1A2, GUCY1B1, GUF1, GYG2, GYPC, GYS1, GZF1, H1-1, H1-5, H2AC11, H2AC12, H2AC14, H2AC15, H2AC16, H2AC18, H2AC19,
H2AC25, H2AC4, H2AC6, H2AC7, H2AJ, H2AX, H2AZ2, H2BC11, H2BC12, H2BC15, H2BC17, H2BC18, H2BC26, H2BC6, H2BC7, H2BC9, H3-5, H3-7, H3C13, H3C2, H3C3, H3C4, H3C8, H4C1, H4C14,
H4C15, H4C16, H4C6, H4C9, H6PD, HABP4, HACD2, HACD4, HACL2, HADH, HADHB, HAPLN4, HARBI1, HARS1, HARS2, HAUS3, HAUS4, HBEGF, HBP1, HCCS, HCFC2, HCLS1, HCN1, HCN2, HDAC3,
HDAC4, HDAC5, HDAC6, HDGFL3, HDHD2, HDLBP, HEATR1, HEATR3, HEATR5B, HECA, HECTD2, HECW1, HEPACAM, HERC3, HERC6, HERPUD2, HEXA, HEXIM1, HGD, HGSNAT, HHATL, HHEX, HHIP, HIBADH, HIBCH,
HIC1, HIC2, HID1, HIF1A, HIF3A, HIGD1A, HIGD2A, HIKESHI, HINT3, HIP1, HIP1R, HIPK4, HIRIP3, HIVEP1, HIVEP3, HJURP, HLA-C, HLA-DPB1, HLF, HLTF, HM13, HMBOX1, HMCES, HMCN1, HMG20A,
HMGB1, HMGB3, HMGCLL1, HMMR, HMOX1, HMOX2, HNF4A, HNRNPA1, HNRNPA1L3, HNRNPA3, HNRNPC, HNRNPCL2, HNRNPD, HNRNPF, HNRNPH2, HNRNPUL2-BSCL2, HOMER1, HOOK1, HOOK3, HOXA5, HOXC11, HOXC5, HP1BP3, HPCA, HPCAL4,
HPN, HPS3, HPS6, HPSE, HPSE2, HRH2, HRH4, HROB, HS2ST1, HS3ST1, HS3ST2, HS3ST3B1, HS3ST5, HS6ST2, HSD11B2, HSD17B11, HSD17B13, HSF1, HSF2, HSF4, HSP90B1, HSPA14, HSPA1A, HSPA1L, HSPB6,
HSPBP1, HSPD1, HTATSF1, HTR1A, HTR2A, HTR6, HTRA1, HTT, HYAL2, HYLS1, HYPK, IARS1, IARS2, IBA57, IBTK, ICA1L, ICAM5, ID1, ID4, IDE, IDH2, IDH3B, IDH3G, IDI1, IDS,
IER3IP1, IFFO2, IFIT2, IFNAR2, IFNAR2-IL10RB, IFNLR1, IFRD1, IFT140, IFT172, IFT20, IFT27, IFT38, IFT46, IFT54, IFT70A, IFT80, IFTAP, IGDCC4, IGF1, IGF2, IGF2BP3, IGFBP1, IGFBP2, IGFBP4, IGFBP5,
IGFBP7, IGLON5, IGSF1, IGSF21, IGSF5, IGSF9, IGSF9B, IHH, IK, IKBKG, IKZF1, IKZF2, IKZF3, IL13RA1, IL17RC, IL17RE, IL1A, IL33R, IL4R, IL6, IL6R, ILDR2, ILKAP, ILRUN, INA,
INAFM1, INAFM2, ING3, INHBB, INO80, INO80B, INO80B-WBP1, INO80D, INPP1, INPP4A, INPP5B, INPP5F, INPP5K, INPPL1, INS-IGF2, INSIG2, INSM1, INSYN2A, INTS10, INTS11, INTS12, INTS14, INTS15, INTS2, INTS3,
INTS5, INTS6L, INTS8, INTU, INVS, IP6K2, IP6K3, IPCEF1, IPMK, IPO11, IPO13, IPO5, IQCJ-SCHIP1, IQCK, IQCN, IQSEC2, IREB2, IRF2, IRF2BP1, IRGQ, IRS2, IRS4, IRX3, IRX4, ISCA1,
ISCA2, ISL1, ISLR, ISY1, ISYNA1, ITCH, ITFG1, ITGA1, ITGA4, ITGA5, ITGA6, ITGA9, ITGAV, ITGB8, ITIH5, ITM2A, ITPK1, ITPR2, ITPRIPL2, ITSN1, ITSN2, IVD, IZUMO3, JADE1, JAG1,
JAG2, JAK1, JAK2, JAM3, JDP2, JMJD4, JMY, JOSD1, JOSD2, JPT1, JTB, JUN, JUND, KALRN, KANK2, KANSL1L, KANSL2, KAT14, KAT2B, KAT8, KATNAL2, KATNB1, KATNBL1, KBTBD11, KBTBD11-OT1,
KBTBD3, KBTBD6, KBTBD8, KCMF1, KCNA3, KCNA4, KCNC1, KCNC2, KCND1, KCND3, KCNE3, KCNF1, KCNG1, KCNG3, KCNH1, KCNH2, KCNH7, KCNH8, KCNIP4, KCNJ12, KCNJ2, KCNJ4, KCNJ8, KCNJ9, KCNK1,
KCNK12, KCNK2, KCNK3, KCNK6, KCNMA1, KCNMB4, KCNN3, KCNQ2, KCNQ3, KCNQ5, KCNS1, KCNT1, KCNT2, KCNV1, KCTD10, KCTD12, KCTD15, KCTD16, KCTD20, KCTD3, KCTD8, KCTD9, KDELR1, KDM1A, KDM3A,
KDM3B, KDM4B, KDM4C, KDM5A, KDM5B, KDM5D, KDM6B, KIAA0040, KIAA0232, KIAA0319, KIAA0408, KIAA0513, KIAA0586, KIAA0825, KIAA1328, KIAA1549, KIAA1549L, KIAA1958, KIAA2013, KIDINS220, KIF11, KIF15, KIF17, KIF18A, KIF1A,
KIF20A, KIF20B, KIF21B, KIF22, KIF26A, KIF26B, KIF3A, KIF4A, KIF5A, KIF5C, KIFC1, KL, KLC4, KLF12, KLF14, KLF16, KLF2, KLF3, KLF4, KLF9, KLHDC2, KLHDC3, KLHDC8B, KLHL1, KLHL11,
KLHL12, KLHL13, KLHL18, KLHL22, KLHL23, KLHL24, KLHL25, KLHL27, KLHL29, KLHL3, KLHL32, KLHL36, KLHL5, KLHL7, KLK10, KLK4, KLK6, KMT5B, KMT5C, KNG1, KNOP1, KNTC1, KPNA5, KREMEN2, KRI1,
KRT10, KRT17, KRT18, KRT19, KRT38, KRTAP16-1, KRTCAP3, KYAT3, KYNU, L3MBTL2, LACTB, LAMA1, LAMA2, LAMB1, LAMB3, LAMC3, LAMTOR1, LAMTOR2, LAMTOR3, LANCL2, LANCL3, LAPTM5, LARP6, LARS1, LARS2,
LATS2, LBP, LCLAT1, LCMT1, LCP2, LDB1, LDB3, LDHD, LDLR, LDLRAP1, LEAP2, LENG1, LENG8, LEPR, LEPROT, LFNG, LGALS1, LGALS3BP, LGALS8, LGALSL, LGR4, LHFPL3, LHFPL6, LHPP, LHX4,
LHX6, LIF, LIG1, LIG3, LIMK2, LIN52, LIN7A, LINC02210-CRHR1, LINGO2, LINGO3, LIPA, LLGL1, LLGL2, LMBRD1, LMBRD2, LMCD1, LMF1, LMLN, LMNB1, LMO4, LMOD2, LMX1B, LNPK, LNX1, LNX2,
LOC114841035, LOC122455342, LOC128031835, LOC128031836, LOC128071547, LOC128092252, LOC128706666, LONP2, LONRF1, LONRF2, LOX, LOXL4, LPAR1, LPAR2, LPAR3, LPAR5, LPCAT1, LPCAT2, LPCAT3, LPGAT1, LPIN2, LPL, LPP, LPXN, LRATD2,
LRBA, LRFN1, LRFN5, LRG1, LRIF1, LRIG3, LRIT3, LRP11, LRP1B, LRP2, LRP4, LRP6, LRRC14, LRRC15, LRRC28, LRRC3, LRRC32, LRRC4, LRRC40, LRRC41, LRRC42, LRRC45, LRRC49, LRRC4B, LRRC58,
LRRC7, LRRC73, LRRC75B, LRRC8A, LRRC8D, LRRFIP1, LRRK2, LRRN1, LRRN2, LRRN3, LRRTM2, LRRTM3, LRSAM1, LSG1, LSM14B, LSM7, LSS, LTAP1, LTB4R, LTB4R2, LTBP2, LTBP4, LTBR, LTN1, LUC7L3,
LURAP1, LY6K, LY75-CD302, LYL1, LYN, LYNX1, LYPD3, LYPD5, LYPD6B, LYPLA1, LYRM7, LYRM9, LYSMD3, LZIC, LZTFL1, LZTS1, LZTS2, MAB21L1, MACIR, MACO1, MACROH2A1, MAD1L1, MAEA, MAFB, MAFG,
MAG, MAGED2, MAGED4, MAGEE1, MAGI1, MAGI2, MAGI3, MAGT1, MAL, MALT1, MAMDC2, MAML2, MAMSTR, MAN1A1, MAN2A1, MAN2A2, MAN2B1, MAN2C1, MANBA, MANEAL, MAOA, MAOB, MAP10, MAP1A, MAP2,
MAP2K2, MAP2K4, MAP2K6, MAP2K7, MAP3K10, MAP3K11, MAP3K12, MAP3K2, MAP3K20, MAP3K3, MAP3K7CL, MAP3K8, MAP4K3, MAP4K4, MAP6D1, MAP7, MAP7D1, MAP9, MAPDA, MAPK11, MAPK13, MAPK8IP1, MAPK8IP2, MAPK8IP3, MAPK9,
MAPKAP1, MAPKAPK5, MAPKBP1, MAPT, MARCHF1, MARCHF2, MARCHF6, MARCHF7, MARCHF8, MARCKS, MARCKSL1, MARF1, MARK1, MARS2, MAST2, MAST3, MAST4, MASTL, MAT1A, MAT2B, MATCAP1, MATK, MATN1, MATN2, MATR3,
MAU2, MBLAC2, MBNL1, MBNL3, MBOAT1, MBOAT2, MBTD1, MBTPS1, MCAT, MCC, MCF2L2, MCM3, MCM3AP, MCM4, MCM6, MCM8, MCPH1, MCRIP1, MCRS1, MCTS1, MDFIC, MDK, MDM2, ME1, ME2,
ME3, MEAF6, MECOM, MED10, MED12L, MED13L, MED15, MED17, MED18, MED19, MED20, MED22, MED23, MED27, MED7, MED8, MEF2A, MEF2B, MEF2C, MEFV, MEGF10, MEGF11, MEIS1, MELTF, MERTK,
MESP1, MEST, MET, METAP1D, METTL16, METTL25B, METTL2A, METTL3, MFAP3L, MFGE8, MFHAS1, MFNG, MFRP, MFSD1, MFSD11, MFSD2A, MFSD8, MGAT2, MGAT3, MGAT4A, MGAT5, MGAT5B, MIA-RAB4B, MIA2, MIA3,
MICAL1, MICAL2, MICAL3, MICALL1, MICU1, MICU2, MICU3, MID1IP1, MID2, MIEF1, MIEF2, MIER3, MIF, MIF4GD, MIGA2, MINDY2, MINDY3, MIOS, MIPEP, MIS18A, MKKS, MKLN1, MKNK1, MKRN2, MLC1,
MLH1, MLH3, MLLT10, MLPH, MMAA, MMGT1, MMP1, MMP15, MMP16, MMP19, MMP2, MMP24, MMP25, MMP28, MMRN1, MMS22L, MMUT, MN1, MNS1, MOB1A, MOB3A, MOB3C, MOBP, MOCOS, MOCS1,
MOG, MON1B, MON2, MORC2, MORC3, MORF4L2, MORN4, MOSPD1, MPC1, MPC2, MPDZ, MPHOSPH8, MPHOSPH9, MPI, MPL, MPND, MPP7, MPPED1, MPZL3, MRAP2, MRAS, MRE11, MRFAP1L1, MRGBP, MRM1,
MROH7-TTC4, MRPL1, MRPL10, MRPL15, MRPL16, MRPL17, MRPL23, MRPL24, MRPL28, MRPL30, MRPL40, MRPL44, MRPL47, MRPL52, MRPS14, MRPS18A, MRPS18B, MRPS18C, MRPS2, MRPS21, MRPS22, MRPS27, MRPS30, MRPS31, MRPS35,
MRPS9, MRRF, MRS2, MRTFA, MRTO4, MSANTD3, MSANTD3-TMEFF1, MSANTD7, MSH2, MSH3, MSH4, MSH5-SAPCD1, MSH6, MSL2, MSL3, MSLN, MSRB2, MST1R, MSX2, MT-CO1, MT-ND2, MT1G, MT1M, MT3, MTA2,
MTBP, MTCH1, MTCL3, MTDH, MTF2, MTFR1, MTHFD1, MTHFD1L, MTHFD2L, MTIF2, MTM1, MTMR1, MTMR10, MTMR12, MTMR7, MTOR, MTR, MTREX, MTURN, MTUS1, MUC5AC, MUC6, MUL1, MVK, MVP
